# regulation of endocytosis (GO:0030100)

Organism: Drosophila melanogaster
Source: FlyEnrichr library GO Biological Process 2018
Set type: genes annotated to a Gene Ontology biological process

Genes (31):
AP-2alpha, Moe, crq, stnB, BicD, gcm, mgl, Rab4, Snap29, Arf1, scrib, numb, Nak, Rab21, ArfGAP1, Syx7, Sec71, step, Synd, stmA, tim, Nedd4, vap, Chc, Rbsn-5,
nsl1, Rab5, l(2)gd1, repo, Tao, wdp
